# lipid transporter activity (GO:0005319)

Organism: Rattus norvegicus
Source: miEAA, GO Annotations indirect mature

microRNAs (4):
rno-miR-455-5p, rno-miR-30a-5p, rno-miR-125a-3p, rno-miR-125a-5p
